GO term: mRNA 5'-triphosphate monophosphatase activity
Species: Aspergillus nidulans FGSC A4
Database: Gene Ontology annotations
Description: A 5'-end triphospho-[mRNA] + H2O = a 5'-end diphospho-[mRNA] + H+ + phosphate.
Identifier: GO:0140818
Synonyms: mRNA 5'-phosphatase activity
Parent terms: is a polynucleotide 5'-phosphatase activity; is a pyrophosphatase activity; is a catalytic activity, acting on RNA
Aspect: molecular function
Evidence codes: IEA electronic annotation

Genes annotated directly (1):
- triA (putative mRNA capping nucleoside-triphosphatase): enables, IEA
